microRNA set: aspartate:glutamate, proton antiporter activity (GO:0000515)
Species: Homo sapiens
Database: miEAA, GO Annotations indirect mature

microRNAs (60):
hsa-let-7b-5p, hsa-let-7f-5p, hsa-miR-100-3p, hsa-miR-10a-5p, hsa-miR-122b-5p, hsa-miR-1267, hsa-miR-1277-5p, hsa-miR-129-1-3p, hsa-miR-129-2-3p, hsa-miR-142-3p, hsa-miR-15a-5p, hsa-miR-15b-5p, hsa-miR-16-5p, hsa-miR-186-5p, hsa-miR-190a-3p, hsa-miR-195-5p, hsa-miR-19a-3p, hsa-miR-19b-3p, hsa-miR-297, hsa-miR-30c-5p, hsa-miR-3177-5p, hsa-miR-320a-3p, hsa-miR-320b, hsa-miR-320c, hsa-miR-320d,
hsa-miR-3613-3p, hsa-miR-367-5p, hsa-miR-3924, hsa-miR-424-5p, hsa-miR-4255, hsa-miR-4429, hsa-miR-4432, hsa-miR-4524a-5p, hsa-miR-4524b-5p, hsa-miR-4687-5p, hsa-miR-4777-3p, hsa-miR-4789-3p, hsa-miR-493-5p, hsa-miR-494-3p, hsa-miR-497-5p, hsa-miR-499a-5p, hsa-miR-5011-5p, hsa-miR-503-5p, hsa-miR-505-3p, hsa-miR-510-3p, hsa-miR-511-3p, hsa-miR-545-3p, hsa-miR-548p, hsa-miR-5580-3p, hsa-miR-567,
hsa-miR-605-5p, hsa-miR-646, hsa-miR-6779-3p, hsa-miR-6838-5p, hsa-miR-6867-5p, hsa-miR-766-3p, hsa-miR-8087, hsa-miR-9-3p, hsa-miR-96-3p, hsa-miR-98-5p
